Cell type: Intestinal stem cell, Small intestine
Species: Mus musculus
Database: CellMarker 2.0
Cell Ontology: CL:0000034
Papers: Bmi1 is expressed in vivo in intestinal stem cells. Nature genetics 2008 (PMID 18536716) | The intestinal stem cell markers Bmi1 and Lgr5 identify two functionally distinct populations. Proceedings of the National Academy of Sciences of the United States of America 2011 (PMID 22190486) | Isolation and characterization of intestinal stem cells based on surface marker combinations and colony-formation assay. Gastroenterology 2013 (PMID 23644405) | Tight Junction Protein Claudin-7 Is Essential for Intestinal Epithelial Stem Cell Self-Renewal and Differentiation. Cellular and molecular gastroenterology and hepatology 2019 (PMID 31874254)
Tissue: Small intestine
Condition: normal

Marker genes (9):
- Alcam (activated leukocyte cell adhesion molecule): reported as CD166; experiment (PMID 23644405)
- Ascl2 (achaete-scute family bHLH transcription factor 2): review (PMID 31874254)
- Bmi1 (Bmi1 proto-oncogene, polycomb ring finger): experiment (PMID 18536716, 22190486)
- Cd24a (CD24a antigen): experiment (PMID 23644405)
- Cd44 (CD44 antigen): experiment (PMID 23644405)
- Hspa5 (heat shock protein family A (Hsp70) member 5): experiment (PMID 23644405)
- Lgr5 (leucine rich repeat containing G protein coupled receptor 5): experiment (PMID 22190486)
- Olfm4 (olfactomedin 4): review (PMID 31874254)
- Sox9 (SRY (sex determining region Y)-box 9): review (PMID 31874254)
